GNF-PF-1872
Homo sapiens, DGIdb

Targets (5):
- ATAD5 (ATPase family AAA domain containing 5): DTC
- SMN2 (survival of motor neuron 2, centromeric): DTC
- SMN1 (survival of motor neuron 1, telomeric): DTC
- RAB9A (RAB9A, member RAS oncogene family): DTC
- NPC1 (NPC intracellular cholesterol transporter 1): DTC
